Relations of Homo sapiens KIR3DX1 in MSigDB transcription factor motif sets, through Pathway Commons

KIR3DX1 has its expression controlled by RXRB; ZEB1.